Organism: Mus musculus
Source: Mouse Genome Informatics, Mammalian Phenotype annotations of single-gene genotypes

Genes whose perturbation gives this phenotype (2):
- Sparc (secreted acidic cysteine rich glycoprotein): Sparc<tm1Hwe>/Sparc<tm1Hwe> PMID:9856777
- Aire (autoimmune regulator): Aire<tm1Ptsn>/Aire<tm1Ptsn> PMID:19265170

Phenotype: vitreous body inflammation
local accumulation of fluid, plasma proteins, and leukocytes in the vitreous body
Identifier: MP:0006201
Synonyms: corpus vitreum inflammation; hyaloid body inflammation; vitreal body inflammation; vitreum inflammation
Parent terms: is a endophthalmitis
